pyridoxal phosphatase activity
Canis lupus familiaris, Gene Ontology annotations

Catalysis of the reaction: pyridoxal 5'-phosphate + H2O = pyridoxal + phosphate.

Identifier: GO:0033883
Parent terms: is a phosphatase activity
Aspect: molecular function
Evidence codes: IBA biological aspect of ancestor; IEA electronic annotation

Genes annotated directly (2):
- ALPL (alkaline phosphatase, biomineralization associated): enables, IEA
- PDXP (pyridoxal phosphatase): enables, IEA; IBA
